# negative regulation of proteolysis

Organism: Gallus gallus
Source: Gene Ontology annotations
Aspect: biological process
Evidence codes: IBA biological aspect of ancestor; IEA electronic annotation

Any process that stops, prevents, or reduces the frequency, rate or extent of the hydrolysis of a peptide bond or bonds within a protein.

Genes annotated directly (1):
- LOC101749502 (ovoinhibitor-like): involved in, IBA

Genes annotated directly: involved in, IEA (6):
CSTA, KNG1, NR1H3, PLAT, SERPINE2, UBXN2A

Further genes annotated to more specific terms (11):
CHAC1, CTSZ, GAS1, IL10, LRRK2, PTPN3, SERPINF2, THBS1, TIMP2, TIMP3, TIMP4

Identifier: GO:0045861
Synonyms: down regulation of proteolysis; down-regulation of proteolysis; downregulation of proteolysis; negative regulation of peptidolysis
Parent terms: is a regulation of proteolysis; is a negative regulation of protein metabolic process
Regulates: negatively regulates proteolysis
Child terms with annotated genes: negative regulation of protein processing (6); negative regulation of membrane protein ectodomain proteolysis (5)
